Organism: Homo sapiens
Source: Enrichr library Rummagene signatures
Set type: gene sets mined from supplementary tables of open-access papers
Resource: https://rummagene.com/

Labelled down (89):
ABCC3, ABHD12, ABI1, ABI3, AK1, ATP8A2, BACH1, BASP1, BIN1, CABLES1, CAPN3, CKB, CMKLR1, CRYBB1, CSF3R, CX3CR1, CXXC5, DST, ENG, EPS15L1, ETV5, EXTL3, F11R, FADS1, FGD2,
FRMD4A, FSCN1, GAB1, GARNL3, GAS6, GBGT1, GOLM1, GTF2H2, GTF2H2C, GTF2H2C_2, H2AC4, H2AC8, ICAM1, IL10RA, INPP4B, INPP5D, KCND1, KHDRBS3, LAIR1, LAIR2, LDLRAD4, LIMK1, LRRC3, LRRC8A, MECP2,
MEF2C, MERTK, NRIP1, NUAK1, OLFML3, P2RY12, P2RY6, PIK3R4, PLA2G15, PLXDC2, PMEPA1, PROS1, PTGS1, PTMS, RAB6B, RAP1GDS1, RAPGEF5, RGMB, SALL1, SALL3, SEMA4D, SESN1, SLC7A8, SLCO4A1, SPARC,
SPATA13, ST3GAL6, STAB1, TANC2, TGFB1, TGFBR1, TGFBR2, TIMP2, TJP1, TMEM100, TMEM119, TNFRSF11A, TSPAN7, USP2

Set: PMC10121712-41467 2023 37437 MOESM21 ESM.xlsx-TREM2-Down
Study: PMC10121712
